microRNA set: positive regulation of glucose import (GO:0046326)
Species: Homo sapiens
Database: miEAA, GO Annotations indirect mature

microRNAs (620):
hsa-miR-3120-3p, hsa-miR-412-3p, hsa-miR-654-3p, hsa-miR-4480, hsa-miR-508-3p, hsa-miR-3662, hsa-miR-4273, hsa-miR-487b-3p, hsa-miR-542-3p, hsa-miR-1185-1-3p, hsa-miR-133a-3p, hsa-miR-4653-3p, hsa-miR-92a-2-5p, hsa-miR-708-5p, hsa-miR-4446-3p, hsa-miR-4477b, hsa-miR-92b-5p, hsa-miR-561-3p, hsa-miR-99a-5p, hsa-miR-193a-5p, hsa-miR-940, hsa-miR-218-1-3p, hsa-miR-6838-5p, hsa-miR-4723-5p, hsa-miR-519e-5p,
hsa-miR-6817-3p, hsa-miR-488-3p, hsa-miR-495-3p, hsa-miR-1228-5p, hsa-miR-16-5p, hsa-miR-5703, hsa-miR-363-5p, hsa-miR-1277-5p, hsa-miR-4666a-5p, hsa-miR-4536-5p, hsa-miR-6785-5p, hsa-miR-3187-5p, hsa-miR-6824-3p, hsa-miR-4486, hsa-miR-133b, hsa-miR-1295a, hsa-miR-4735-3p, hsa-miR-449b-3p, hsa-miR-183-5p, hsa-miR-4777-5p, hsa-miR-6847-3p, hsa-miR-567, hsa-miR-4314, hsa-miR-548az-3p, hsa-miR-4456,
hsa-miR-548a-3p, hsa-miR-30c-5p, hsa-miR-149-5p, hsa-miR-6880-5p, hsa-miR-6893-5p, hsa-miR-5006-5p, hsa-miR-6895-3p, hsa-miR-92b-3p, hsa-miR-5572, hsa-miR-505-3p, hsa-miR-6835-3p, hsa-miR-676-5p, hsa-miR-1225-3p, hsa-miR-145-5p, hsa-miR-100-5p, hsa-miR-301b-5p, hsa-miR-4649-3p, hsa-miR-4659b-3p, hsa-miR-4676-3p, hsa-miR-6079, hsa-miR-613, hsa-miR-6513-3p, hsa-miR-3978, hsa-miR-6768-3p, hsa-miR-302a-5p,
hsa-miR-129-5p, hsa-miR-1238-3p, hsa-miR-7106-5p, hsa-miR-143-3p, hsa-miR-6829-5p, hsa-miR-548aa, hsa-miR-181a-5p, hsa-miR-4777-3p, hsa-miR-548az-5p, hsa-miR-7-5p, hsa-miR-628-5p, hsa-miR-206, hsa-miR-4504, hsa-miR-4740-3p, hsa-miR-3616-3p, hsa-miR-4665-5p, hsa-miR-3942-3p, hsa-miR-548h-3p, hsa-miR-507, hsa-miR-6792-5p, hsa-miR-6852-5p, hsa-miR-4786-5p, hsa-miR-1468-3p, hsa-miR-30e-3p, hsa-miR-6721-5p,
hsa-miR-2682-5p, hsa-miR-6719-3p, hsa-miR-503-5p, hsa-miR-518d-5p, hsa-miR-484, hsa-miR-6783-3p, hsa-miR-877-3p, hsa-miR-3976, hsa-miR-3913-5p, hsa-miR-1185-2-3p, hsa-miR-4478, hsa-miR-6855-5p, hsa-miR-372-5p, hsa-miR-216b-3p, hsa-miR-6735-5p, hsa-miR-4753-5p, hsa-miR-195-5p, hsa-miR-3972, hsa-let-7e-5p, hsa-miR-127-5p, hsa-miR-4525, hsa-miR-302d-3p, hsa-miR-5681a, hsa-miR-6086, hsa-miR-6807-5p,
hsa-miR-942-3p, hsa-miR-576-5p, hsa-miR-3122, hsa-miR-6794-3p, hsa-miR-6866-3p, hsa-miR-1275, hsa-miR-429, hsa-miR-375-3p, hsa-miR-483-3p, hsa-miR-8085, hsa-miR-211-3p, hsa-miR-3190-3p, hsa-miR-518e-5p, hsa-miR-3620-5p, hsa-miR-5787, hsa-miR-4753-3p, hsa-miR-15a-5p, hsa-miR-93-5p, hsa-miR-21-5p, hsa-miR-218-5p, hsa-miR-5189-5p, hsa-miR-3164, hsa-miR-1178-5p, hsa-miR-299-3p, hsa-miR-19b-3p,
hsa-miR-522-5p, hsa-miR-1323, hsa-miR-548f-3p, hsa-miR-138-5p, hsa-miR-3622b-5p, hsa-miR-221-3p, hsa-miR-24-3p, hsa-miR-577, hsa-miR-1294, hsa-miR-6769b-5p, hsa-miR-365b-3p, hsa-miR-5692a, hsa-miR-452-5p, hsa-miR-3148, hsa-miR-3671, hsa-miR-1285-3p, hsa-miR-190a-5p, hsa-miR-27a-5p, hsa-miR-3689a-3p, hsa-miR-149-3p, hsa-miR-513b-3p, hsa-miR-5579-5p, hsa-miR-6503-3p, hsa-miR-29b-3p, hsa-miR-6499-3p,
hsa-miR-665, hsa-miR-4517, hsa-miR-95-5p, hsa-miR-424-5p, hsa-miR-3924, hsa-miR-409-3p, hsa-miR-548n, hsa-miR-4422, hsa-miR-6742-3p, hsa-miR-4638-3p, hsa-miR-7152-5p, hsa-miR-125b-5p, hsa-miR-32-5p, hsa-miR-193b-3p, hsa-miR-1225-5p, hsa-miR-497-5p, hsa-miR-541-3p, hsa-miR-132-3p, hsa-miR-5697, hsa-miR-489-3p, hsa-miR-5695, hsa-miR-326, hsa-miR-4742-3p, hsa-miR-30c-2-3p, hsa-miR-148a-5p,
hsa-miR-181b-5p, hsa-miR-338-3p, hsa-miR-455-3p, hsa-miR-548ar-3p, hsa-miR-4252, hsa-miR-33a-5p, hsa-miR-6790-5p, hsa-miR-223-5p, hsa-miR-152-3p, hsa-miR-378c, hsa-miR-6758-3p, hsa-miR-6833-5p, hsa-miR-7973, hsa-miR-302a-3p, hsa-miR-4428, hsa-miR-3612, hsa-miR-124-3p, hsa-miR-29a-3p, hsa-miR-6820-3p, hsa-miR-185-5p, hsa-miR-188-5p, hsa-miR-28-3p, hsa-miR-3191-5p, hsa-miR-4698, hsa-miR-1910-3p,
hsa-miR-548ao-5p, hsa-let-7f-2-3p, hsa-miR-5001-5p, hsa-miR-5582-3p, hsa-miR-98-5p, hsa-miR-6759-3p, hsa-miR-199a-3p, hsa-miR-4526, hsa-miR-1296-5p, hsa-miR-7110-3p, hsa-miR-1200, hsa-miR-190a-3p, hsa-miR-3689d, hsa-miR-183-3p, hsa-miR-29c-3p, hsa-miR-519c-5p, hsa-miR-5580-3p, hsa-miR-103a-3p, hsa-miR-518c-5p, hsa-miR-6856-5p, hsa-miR-6860, hsa-miR-192-3p, hsa-miR-105-5p, hsa-miR-302c-3p, hsa-miR-6808-3p,
hsa-miR-6758-5p, hsa-miR-7-2-3p, hsa-miR-130b-5p, hsa-miR-345-5p, hsa-miR-30c-1-3p, hsa-miR-6895-5p, hsa-miR-6840-3p, hsa-miR-378b, hsa-miR-6801-5p, hsa-miR-382-3p, hsa-miR-654-5p, hsa-miR-487a-3p, hsa-miR-384, hsa-miR-4516, hsa-miR-205-3p, hsa-miR-301a-5p, hsa-miR-548t-5p, hsa-miR-6730-5p, hsa-miR-214-5p, hsa-miR-7158-5p, hsa-miR-4310, hsa-miR-10b-5p, hsa-miR-2681-5p, hsa-miR-5688, hsa-miR-7108-3p,
hsa-let-7g-5p, hsa-miR-421, hsa-miR-126-3p, hsa-miR-4689, hsa-miR-5698, hsa-miR-8062, hsa-miR-1273h-5p, hsa-miR-4658, hsa-miR-3913-3p, hsa-miR-4433a-3p, hsa-miR-548bb-3p, hsa-miR-6729-3p, hsa-miR-212-3p, hsa-miR-130b-3p, hsa-miR-302b-3p, hsa-miR-7704, hsa-miR-7160-3p, hsa-miR-22-3p, hsa-miR-548g-5p, hsa-miR-3189-5p, hsa-miR-4662a-3p, hsa-miR-27a-3p, hsa-miR-3678-3p, hsa-miR-603, hsa-miR-4768-3p,
hsa-miR-23b-3p, hsa-miR-7847-3p, hsa-miR-200b-3p, hsa-miR-3925-5p, hsa-miR-4755-3p, hsa-miR-3173-3p, hsa-miR-548t-3p, hsa-miR-1827, hsa-miR-181a-2-3p, hsa-miR-3688-3p, hsa-miR-3935, hsa-miR-615-5p, hsa-miR-539-5p, hsa-miR-519b-5p, hsa-miR-6769a-5p, hsa-miR-607, hsa-miR-4741, hsa-miR-557, hsa-miR-146a-3p, hsa-miR-1252-3p, hsa-miR-362-3p, hsa-miR-6851-5p, hsa-miR-4531, hsa-miR-4316, hsa-miR-200c-3p,
hsa-miR-184, hsa-miR-636, hsa-miR-523-5p, hsa-miR-6514-3p, hsa-miR-650, hsa-miR-4524a-5p, hsa-miR-378a-3p, hsa-miR-190b-5p, hsa-miR-6883-5p, hsa-miR-6757-5p, hsa-miR-4473, hsa-miR-1202, hsa-miR-26b-5p, hsa-miR-6811-3p, hsa-miR-6764-3p, hsa-miR-378g, hsa-miR-4695-5p, hsa-miR-637, hsa-miR-449c-5p, hsa-miR-335-3p, hsa-miR-520c-5p, hsa-miR-455-5p, hsa-miR-4789-5p, hsa-miR-4721, hsa-miR-1250-3p,
hsa-miR-3911, hsa-miR-422a, hsa-miR-1587, hsa-miR-6731-5p, hsa-miR-505-5p, hsa-miR-10b-3p, hsa-miR-6516-5p, hsa-miR-892c-3p, hsa-miR-576-3p, hsa-miR-3074-5p, hsa-miR-6812-5p, hsa-miR-548x-5p, hsa-miR-6511a-5p, hsa-miR-101-5p, hsa-miR-3658, hsa-miR-6878-5p, hsa-miR-6870-3p, hsa-miR-6749-3p, hsa-miR-125a-5p, hsa-miR-664b-3p, hsa-miR-6745, hsa-miR-335-5p, hsa-miR-6891-5p, hsa-miR-330-5p, hsa-miR-7-1-3p,
hsa-miR-151b, hsa-miR-520f-3p, hsa-miR-3185, hsa-miR-758-3p, hsa-miR-1343-3p, hsa-miR-4699-3p, hsa-miR-4491, hsa-miR-515-5p, hsa-miR-3908, hsa-miR-670-3p, hsa-miR-374b-3p, hsa-miR-4786-3p, hsa-miR-646, hsa-miR-4328, hsa-miR-3660, hsa-miR-7856-5p, hsa-miR-510-3p, hsa-miR-606, hsa-miR-548ac, hsa-miR-548ah-5p, hsa-miR-3609, hsa-miR-3929, hsa-miR-378d, hsa-miR-92a-3p, hsa-miR-5007-5p,
hsa-miR-4257, hsa-miR-7853-5p, hsa-miR-6849-3p, hsa-miR-203a-3p, hsa-miR-144-3p, hsa-miR-30a-5p, hsa-miR-7843-3p, hsa-miR-30d-3p, hsa-miR-4728-5p, hsa-miR-4293, hsa-miR-574-5p, hsa-miR-4498, hsa-miR-4524b-5p, hsa-miR-490-5p, hsa-miR-4501, hsa-miR-496, hsa-miR-802, hsa-miR-329-3p, hsa-miR-6513-5p, hsa-miR-6500-3p, hsa-miR-18a-5p, hsa-miR-4253, hsa-miR-107, hsa-miR-3065-5p, hsa-miR-340-5p,
hsa-miR-3659, hsa-miR-376a-3p, hsa-miR-5681b, hsa-miR-4324, hsa-miR-939-3p, hsa-miR-924, hsa-miR-4505, hsa-miR-7156-5p, hsa-miR-548aw, hsa-miR-548e-3p, hsa-miR-4762-5p, hsa-miR-6507-5p, hsa-miR-18b-5p, hsa-miR-137-3p, hsa-miR-6737-5p, hsa-miR-512-3p, hsa-miR-125b-2-3p, hsa-miR-378h, hsa-miR-519d-5p, hsa-miR-6873-3p, hsa-miR-29a-5p, hsa-miR-3606-5p, hsa-miR-548d-3p, hsa-miR-451a, hsa-miR-4323,
hsa-miR-486-5p, hsa-miR-3919, hsa-miR-4717-5p, hsa-miR-625-5p, hsa-miR-3941, hsa-miR-548at-5p, hsa-miR-448, hsa-miR-4317, hsa-miR-3165, hsa-miR-320a-3p, hsa-miR-887-5p, hsa-miR-377-5p, hsa-miR-485-5p, hsa-miR-3665, hsa-miR-5186, hsa-miR-383-3p, hsa-miR-6862-5p, hsa-miR-28-5p, hsa-miR-1182, hsa-miR-1183, hsa-miR-630, hsa-miR-3689c, hsa-miR-32-3p, hsa-miR-155-5p, hsa-miR-579-3p,
hsa-miR-4761-3p, hsa-miR-6845-3p, hsa-miR-1297, hsa-miR-526b-5p, hsa-miR-708-3p, hsa-miR-6799-5p, hsa-miR-4305, hsa-miR-196b-5p, hsa-miR-15b-5p, hsa-miR-128-3p, hsa-miR-4802-3p, hsa-miR-762, hsa-miR-5011-5p, hsa-miR-6781-5p, hsa-miR-548f-5p, hsa-miR-466, hsa-miR-744-5p, hsa-miR-23a-3p, hsa-miR-942-5p, hsa-miR-5010-5p, hsa-miR-34a-5p, hsa-miR-30b-3p, hsa-miR-4512, hsa-miR-7111-5p, hsa-miR-378f,
hsa-miR-5689, hsa-miR-185-3p, hsa-miR-7157-5p, hsa-miR-4656, hsa-miR-6510-5p, hsa-miR-3921, hsa-miR-4711-3p, hsa-miR-30a-3p, hsa-let-7b-5p, hsa-miR-378i, hsa-miR-3175, hsa-miR-6779-5p, hsa-miR-7845-5p, hsa-miR-564, hsa-miR-6819-5p, hsa-miR-4657, hsa-miR-544a, hsa-miR-4284, hsa-miR-6501-3p, hsa-miR-3124-3p, hsa-miR-96-5p, hsa-miR-4757-3p, hsa-miR-6832-3p, hsa-miR-548aj-5p, hsa-miR-6739-3p,
hsa-miR-6808-5p, hsa-miR-548ax, hsa-miR-4434, hsa-miR-2909, hsa-miR-1-3p, hsa-miR-186-5p, hsa-miR-612, hsa-miR-2861, hsa-miR-6788-5p, hsa-miR-6124, hsa-miR-15a-3p, hsa-miR-5704, hsa-miR-3170, hsa-miR-19a-3p, hsa-miR-4492, hsa-miR-1305, hsa-miR-651-3p, hsa-miR-4477a, hsa-miR-4299, hsa-miR-7977, hsa-miR-6826-5p, hsa-miR-511-3p, hsa-miR-30b-5p, hsa-miR-4653-5p, hsa-miR-6771-3p,
hsa-miR-4311, hsa-miR-3613-3p, hsa-miR-135a-5p, hsa-miR-7844-5p, hsa-miR-3689b-3p, hsa-miR-4666a-3p, hsa-miR-7854-3p, hsa-let-7i-5p, hsa-miR-6884-5p, hsa-miR-526a-5p, hsa-miR-432-5p, hsa-miR-6765-5p, hsa-miR-324-5p, hsa-miR-215-5p, hsa-miR-671-5p, hsa-miR-6870-5p, hsa-miR-3678-5p, hsa-miR-6134, hsa-miR-148a-3p, hsa-miR-4675, hsa-miR-378a-5p, hsa-miR-324-3p, hsa-miR-6780a-5p, hsa-miR-8485, hsa-miR-494-3p,
hsa-miR-548o-3p, hsa-miR-548z, hsa-miR-6828-5p, hsa-miR-374b-5p, hsa-miR-378e, hsa-miR-4791, hsa-miR-365a-3p, hsa-miR-5587-5p, hsa-miR-519a-5p, hsa-miR-4659a-3p, hsa-miR-6867-5p, hsa-miR-6875-3p, hsa-miR-3197, hsa-miR-34b-5p, hsa-miR-518f-5p, hsa-miR-4465, hsa-miR-3922-5p, hsa-miR-3201, hsa-miR-450a-1-3p, hsa-miR-6793-3p, hsa-miR-548ap-3p, hsa-miR-297, hsa-miR-151a-5p, hsa-miR-2467-3p, hsa-miR-423-3p,
hsa-miR-6730-3p, hsa-miR-4457, hsa-miR-4452, hsa-miR-7160-5p, hsa-miR-4789-3p, hsa-miR-192-5p, hsa-miR-625-3p, hsa-miR-4643, hsa-miR-627-3p, hsa-miR-10a-3p, hsa-miR-30d-5p, hsa-miR-544b, hsa-miR-5696, hsa-miR-4424, hsa-miR-3192-5p, hsa-miR-7159-5p, hsa-let-7a-5p, hsa-miR-30e-5p, hsa-miR-26a-5p, hsa-miR-4793-5p
